# PDK2 human kinase ARCHS4 coexpression

Organism: Homo sapiens
Source: Enrichr library ARCHS4 Kinases Coexp
Set type: genes whose expression correlates most with the named gene across public RNA-seq samples
Resource: http://amp.pharm.mssm.edu/archs4

Genes (299):
BTBD6, ACTN3, POPDC3, ZER1, SLN, MYL3, PPP1R3C, KBTBD12, ASB10, DUSP13B, MYH7, ST3GAL3, FITM1, PYGM, ATP2A2, LDHD, HRC, PERM1, ZBTB47, HSPB6, PTP4A3, SHISA4, PHKA1, CORO6, CAND2,
CLIC5, HJV, DVL1, CLCN1, PLPP7, APBB1, TRIM54, STYXL2, ART3, TEF, ALPK3, LMCD1, OPTN, SDHA, AK1, CSRP3, LRRC14B, ACTN2, PKIA, RP11-766F14.2, ACO2, LRRC2, MAP4, ESRRA, CASQ1,
CMYA5, MYH2, DUSP29, ABRA, SEMA6C, ANKRD2, ASB2, PHYH, ZNF358, SLC25A11, STBD1, KCNJ12, MYL1, AC007325.4, CACNA1S, RPL7P3, MAPRE3, TRIM63, CRYAB, ITGA7, KLHL41, FYCO1, ACHE, TMEM38A, MYL2,
MYOZ1, SLC25A12, SRL, SORBS1, FASTK, ACADS, SMPX, COQ8A, PFKM, TACC2, IPO13, DNAJB2, ADSS1, NFIX, TNNI1, CACNG6, OGDH, MAPK12, NFE2L1, SCN1B, TNNC2, FBXO40, PRKAG3, PPP3CB, CAV3,
LMOD2, RAD23A, MACROD1, HHATL, LBX1, SYNGR1, AGL, PACSIN3, TRIM7, SGCA, HOXC10, CAP2, CHRNA10, CTDNEP1, KLHL38, TPM2, SMTNL2, SYNPO2L, ABLIM2, THRA, CAMK2B, BIN1, ASB11, DMPK, TRDN,
IDI2, SIX1, PDE4DIP, ADPRHL1, DHRS7C, DAB2IP, TNNI2, AMPD1, SMYD1, GOT1, FBP2, GPD1, UNC45B, APOBEC2, CA3, MSS51, ACADVL, NRAP, MYOM3, PDLIM3, NDRG2, PLN, IDH2, PFKFB1, CKM,
CARNS1, RBFOX1, CRAT, LRRC39, ART1, TNNC1, CYC1, NIPSNAP2, ATP2A1, SMCO1, CLCN4, PRKACA, C10orf71, LDB3, MYF6, MYO18B, KCNJ11, XIRP2, CFL2, MYH1, RP11-451G4.2, SYNPO2, CYB5R1, KLHL40, YIPF7,
USP13, SYPL2, NEURL1, GPD1L, MUSTN1, TXLNB, SPEG, ANKRD23, GOT2, CTSF, CAPN3, PGM1, TMEM52, ASB5, CAMK2G, CKMT2, EXTL1, DES, TUBA8, CACNB1, MFN2, MAMSTR, MYOT, TNNT3, TCEA3,
RYR1, SMARCD3, SLC25A4, NMRK2, KIF1C, DYRK1B, PGAM2, PADI2, SYNM, MYPN, S100A1, RBM24, MYBPC1, FHL3, DDIT4L, NFIC, PACS2, JPH1, ACTA1, SCN4A, COX6A2, DUSP3, MYL11, TNNT1, KLHL31,
RPL3L, MYOM1, AL365181.1, MYOZ3, TLE5, IL17D, KLHL34, DCAF6, DNASE1L1, RNF123, ASB12, RASA4B, MB, PPP1R3A, OBSCN, MYBPC2, PPDPFL, TOM1L2, SLC25A23, STK25, SYNPO, ZCCHC24, SPTB, XIRP1, PROB1,
SMTNL1, JPH2, MYADML2, PEBP4, NT5C1A, CRY2, WI2-1896O14.1, KCNS3, PPFIA4, KCNT1, SH3BGR, SVIL, COX7A1, MYOZ2, LRRC30, DDN, NDUFV1, GAMT, FHL1, RTN2, PINK1, LRRC20, YBX3, SGCG, MYOM2,
MYLK2, CTXN3, EEF1A2, HSPB8, SNTA1, PPP1R1A, HSPB7, TMOD4, VGLL2, KBTBD13, UCP3, CACNG1, ATP1A2, DUSP26, FABP3, TCAP, HSPB2-C11orf52, STAC3, ENO3, COQ9, MYO18A, COQ10A, KLHDC3, GYS1
